Organism: Caenorhabditis elegans
Source: TransmiR v3, ChIP-seq

Level 1: binding at a predicted promoter (21):
cel-mir-5595, cel-mir-74, cel-mir-73, cel-mir-51, cel-mir-82, cel-mir-8205, cel-mir-2221, cel-mir-354, cel-mir-60, cel-mir-249, cel-mir-1830, cel-mir-246, cel-mir-5549, cel-mir-230, cel-mir-356a, cel-mir-2217b-2, cel-mir-8206, cel-mir-1832a, cel-mir-243, cel-mir-53, cel-mir-2216

Level 2: binding at a promoter supported by high-throughput data (6):
- cel-mir-2213
- cel-mir-56
- cel-let-7
- cel-mir-54
- cel-mir-55
- cel-mir-2215

Transcription factor: skn-1 (BZIP domain-containing protein;Protein skinhead-1)
